# PARP1 (poly(ADP-ribose) polymerase 1)

Organism: Homo sapiens
Source: TFLink, small-scale evidence

Targets (27):
- BCL2 (BCL2 apoptosis regulator): inferred by curator [TRRUST]; PMID 20564216, 29087512
- BRCA2 (BRCA2 DNA repair associated): chromatin immunoprecipitation assay, electrophoretic mobility shift assay, inferred by curator [HTRI, TRRUST]; PMID 18990703, 29087512, 22900683
- CDH1 (cadherin 1): inferred by curator [TRRUST]; PMID 21577210, 29087512, 18773488
- CDKN1A (cyclin dependent kinase inhibitor 1A): chromatin immunoprecipitation assay, inferred by curator [GTRD, TRRUST]; PMID 29087512, 27924024, 20711239
- CXCL1 (C-X-C motif chemokine ligand 1): inferred by curator [TRRUST]; PMID 29087512, 11112786
- DNAAF4 (dynein axonemal assembly factor 4): chromatin immunoprecipitation assay, inferred by curator [GTRD, TRRUST]; PMID 29087512, 18445785, 27924024
- E2F1 (E2F transcription factor 1): inferred by curator [TRRUST]; PMID 29087512, 14627987
- EPHX1 (epoxide hydrolase 1): chromatin immunoprecipitation assay, inferred by curator [GTRD, ORegAnno]; PMID 25992604, 26578589, 27924024
- FBN1 (fibrillin 1): chromatin immunoprecipitation assay, inferred by curator [GTRD, TRRUST]; PMID 29087512, 27924024, 23860323
- FN1 (fibronectin 1): chromatin immunoprecipitation assay, inferred by curator [GTRD, TRRUST]; PMID 27924024, 29087512, 22223884
- FOXO1 (forkhead box O1): inferred by curator [TRRUST]; PMID 29087512, 19281796
- FZR1 (fizzy and cell division cycle 20 related 1): inferred by curator [TRRUST]; PMID 21577210, 29087512, 18773488
- HFE (homeostatic iron regulator): chromatin immunoprecipitation assay, inferred by curator [GTRD, TRRUST]; PMID 29087512, 27924024, 24184271
- HTR1A (5-hydroxytryptamine receptor 1A): inferred by curator [TRRUST]; PMID 29087512, 21990073
- IFNAR1 (interferon alpha and beta receptor subunit 1): inferred by curator [TRRUST]; PMID 19501422, 29087512
- IFNG (interferon gamma): inferred by curator [TRRUST]; PMID 17177976, 29087512
- IL10 (interleukin 10): chromatin immunoprecipitation assay, inferred by curator [GTRD, TRRUST]; PMID 29087512, 20181890, 27924024
- JUN (Jun proto-oncogene, AP-1 transcription factor subunit): inferred by curator [TRRUST]; PMID 16026317, 29087512
- NFKB1 (nuclear factor kappa B subunit 1): chromatin immunoprecipitation assay, inferred by curator [GTRD, TRRUST]; PMID 16026317, 29087512, 27924024
- RELA (RELA proto-oncogene, NF-kB subunit): inferred by curator [TRRUST]; PMID 16026317, 29087512
- SERPINE1 (serpin family E member 1): chromatin immunoprecipitation assay, inferred by curator [GTRD, TRRUST]; PMID 29087512, 27924024, 22159350
- SERPINF1 (serpin family F member 1): chromatin immunoprecipitation assay, inferred by curator [GTRD, TRRUST]; PMID 29087512, 18312852, 27924024
- SH3BP2 (SH3 domain binding protein 2): chromatin immunoprecipitation assay, inferred by curator [GTRD, TRRUST]; PMID 29087512, 27924024, 22820184
- SMARCB1 (SWI/SNF related BAF chromatin remodeling complex subunit B1): inferred by curator [TRRUST]; PMID 17616514, 29087512
- SNAI1 (snail family transcriptional repressor 1): chromatin immunoprecipitation assay, inferred by curator [GTRD, TRRUST]; PMID 21577210, 29087512, 27924024
- THBD (thrombomodulin): inferred by curator [TRRUST]; PMID 21489980, 29087512
- VIM (vimentin): inferred by curator [TRRUST]; PMID 29087512, 17720873
